Organism: Homo sapiens
Source: Enrichr library Tabula Sapiens
Set type: marker genes of a cell type
Resource: https://tabula-sapiens-portal.ds.czbiohub.org/

Genes (100):
- B2M (beta-2-microglobulin)
- BTG1 (BTG anti-proliferation factor 1)
- CD69 (CD69 molecule)
- CXCR4 (C-X-C motif chemokine receptor 4)
- EEF1A1 (eukaryotic translation elongation factor 1 alpha 1)
- EEF1B2 (eukaryotic translation elongation factor 1 beta 2)
- EIF1 (eukaryotic translation initiation factor 1)
- FAU (FAU ubiquitin like and ribosomal protein S30 fusion)
- FOS (Fos proto-oncogene, AP-1 transcription factor subunit)
- FTH1 (ferritin heavy chain 1)
- FTL (ferritin light chain)
- H3-3B (H3.3 histone B)
- HLA-B (major histocompatibility complex, class I, B)
- IL7R (interleukin 7 receptor)
- JUND (JunD proto-oncogene, AP-1 transcription factor subunit)
- MT-ATP6 (mitochondrially encoded ATP synthase 6)
- MT-CO1 (mitochondrially encoded cytochrome c oxidase I)
- MT-CO2 (mitochondrially encoded cytochrome c oxidase II)
- MT-CO3 (mitochondrially encoded cytochrome c oxidase III)
- MT-CYB (mitochondrially encoded cytochrome b)
- MT-ND1 (mitochondrially encoded NADH dehydrogenase 1)
- MT-ND3 (mitochondrially encoded NADH dehydrogenase 3)
- MT-ND4 (mitochondrially encoded NADH dehydrogenase 4)
- NACA (nascent polypeptide associated complex subunit alpha)
- NFKBIA (NFKB inhibitor alpha)
- PTMA (prothymosin alpha)
- RACK1 (receptor for activated C kinase 1)
- RPL10A (ribosomal protein L10a)
- RPL11 (ribosomal protein L11)
- RPL12 (ribosomal protein L12)
- RPL13A (ribosomal protein L13a)
- RPL14 (ribosomal protein L14)
- RPL15 (ribosomal protein L15)
- RPL18 (ribosomal protein L18)
- RPL18A (ribosomal protein L18a)
- RPL19 (ribosomal protein L19)
- RPL21 (ribosomal protein L21)
- RPL23A (ribosomal protein L23a)
- RPL26 (ribosomal protein L26)
- RPL27 (ribosomal protein L27)
- RPL27A (ribosomal protein L27a)
- RPL28 (ribosomal protein L28)
- RPL29 (ribosomal protein L29)
- RPL3 (ribosomal protein L3)
- RPL30 (ribosomal protein L30)
- RPL32 (ribosomal protein L32)
- RPL34 (ribosomal protein L34)
- RPL35 (ribosomal protein L35)
- RPL35A (ribosomal protein L35a)
- RPL36 (ribosomal protein L36)
- RPL37 (ribosomal protein L37)
- RPL37A (ribosomal protein L37a)
- RPL38 (ribosomal protein L38)
- RPL39 (ribosomal protein L39)
- RPL41 (ribosomal protein L41)
- RPL5 (ribosomal protein L5)
- RPL6 (ribosomal protein L6)
- RPL7A (ribosomal protein L7a)
- RPL8 (ribosomal protein L8)
- RPL9 (ribosomal protein L9)
- RPLP0 (ribosomal protein lateral stalk subunit P0)
- RPLP1 (ribosomal protein lateral stalk subunit P1)
- RPLP2 (ribosomal protein lateral stalk subunit P2)
- RPS11 (ribosomal protein S11)
- RPS13 (ribosomal protein S13)
- RPS14 (ribosomal protein S14)
- RPS15 (ribosomal protein S15)
- RPS15A (ribosomal protein S15a)
- RPS16 (ribosomal protein S16)
- RPS18 (ribosomal protein S18)
- RPS19 (ribosomal protein S19)
- RPS2 (ribosomal protein S2)
- RPS20 (ribosomal protein S20)
- RPS21 (ribosomal protein S21)
- RPS23 (ribosomal protein S23)
- RPS24 (ribosomal protein S24)
- RPS25 (ribosomal protein S25)
- RPS27 (ribosomal protein S27)
- RPS27A (ribosomal protein S27a)
- RPS28 (ribosomal protein S28)
- RPS29 (ribosomal protein S29)
- RPS3 (ribosomal protein S3)
- RPS3A (ribosomal protein S3A)
- RPS4X (ribosomal protein S4 X-linked)
- RPS5 (ribosomal protein S5)
- RPS6 (ribosomal protein S6)
- RPS7 (ribosomal protein S7)
- RPS8 (ribosomal protein S8)
- RPS9 (ribosomal protein S9)
- RPSA (ribosomal protein SA)
- SRGN (serglycin)
- TMSB10 (thymosin beta 10)
- TMSB4X (thymosin beta 4 X-linked)
- TNFAIP3 (TNF alpha induced protein 3)
- TPT1 (tumor protein, translationally-controlled 1)
- TSC22D3 (TSC22 domain family member 3)
- TXNIP (thioredoxin interacting protein)
- UBA52 (ubiquitin A-52 residue ribosomal protein fusion product 1)
- ZFP36 (ZFP36 zinc finger CCCH-type)
- ZFP36L2 (ZFP36 like 2 zinc finger CCCH-type)

Set: Spleen-cd4-positive, Alpha-Beta Memory T Cell
